Organism: Drosophila melanogaster
Source: Alliance of Genome Resources disease annotations
Evidence codes: IEA electronic annotation

Associated genes (1):
- Gug (Grunge): implicated, CEA (P{lacW}Gug<j5A3>|P{PZ}Gug<rO154a>) PMID:11792320; CEA (P{UAS-Atro.75QN}unspecified) PMID:21278706; CEA (P{PZ}Gug<03928>|P{PZ}Gug<rO154a>) PMID:11792320; 3 more | implicated via orthology, IEA based on ATN1 (Hsa)

Disease: dentatorubral-pallidoluysian atrophy
An autosomal dominant cerebellar ataxia that has material basis in expansion of CAG triplet repeats (glutamine) encoding a polyglutamine tract in the atrophin-1 protein.
Identifier: DOID:0060162
Synonyms: ataxia, chorea, seizures, and dementia; DRPLA; Haw River syndrome; HRS; myoclonic epilepsy with choreoathetosis; Naito Oyanagi disease
Parent terms: is a autosomal dominant cerebellar ataxia; is a progressive myoclonus epilepsy
